# nuclear glucocorticoid receptor binding

Organism: Gallus gallus
Source: Gene Ontology annotations
Aspect: molecular function
Evidence codes: IBA biological aspect of ancestor; IEA electronic annotation

Binding to a nuclear glucocorticoid receptor.

Genes annotated directly (2):
- YWHAH (tyrosine 3-monooxygenase/tryptophan 5-monooxygenase activation protein eta): enables, IEA
- NRIP1 (nuclear receptor interacting protein 1): enables, IBA; IEA

Genes annotated directly: enables, IBA (4):
- NR4A3 (nuclear receptor subfamily 4 group A member 3)
- NR4A1 (nuclear receptor subfamily 4 group A member 1)
- RARA (retinoic acid receptor alpha)
- A0A8V0ZYL9

Identifier: GO:0035259
Parent terms: is a nuclear receptor binding
